Transcription factor: ATF5 (activating transcription factor 5)
Species: Homo sapiens
Database: ChEA3 tissue library, brain
Content: genes co-expressed with the factor in samples of this tissue

Co-expressed genes (300):
TRIB3, CEBPB, RPS12, SESN2, CHAC1, ATF4, SHMT2, EIF1, LRRC75A, RPS8, RPL12, RPL13, PCK2, HERPUD1, GARS1, RPS7, DDIT4, RPS18, BRD4, CTB-63M22.1, RPS17, ERP29, RPL13A, RPS29, TPT1,
MKNK2, ANP32B, RPL36A-HNRNPH2, RPS13, RPL28, RPS23, RPS21, RPL27, BRI3, RP11-621K7.1, RPL30, RPL36, EIF4EBP1, RPL17, RPS6, RPL10, RPL4, RPL11, ZNF90, RPS26, RPS2, RPS16, RP11-864N7.2, RPL24, RPLP2,
RPL10A, RPS28, RPS19, RPS12P5, UNC5B, RPL22, RPL35A, INHBE, RPL14, RPL38, ATF4P1, ATF4P2, XBP1, AC018738.2, RPL18, SLC25A6, RPL37, SLC7A1, PABPC1, ASNS, SLC3A2, FAM110A, RP11-314A20.1, RPLP0P2, RPL17-C18orf32,
NOP53, RPL31, RPL37A, RPL35, BTF3, PCBP2, RACK1, RP11-452G18.2, AKNA, AC016739.2, AC006386.1, AC012005.1, RPS10, RPSA, RPS20, RPL26, RPL32, RPS4XP22, ANKRD19P, HINT1, RPS28P7, E2F6P2, SEC61B, NACA, RPLP0,
RP11-36C20.1, TKT, AC107983.4, EIF2S2, CTD-2248H3.1, AC010970.2, RPL23, NACA4P, RPL19, EEF1B2, IGHV2OR16-5, EIF3F, RPL5, NR2F2, RPL36A, RP11-408E5.4, RP11-234N17.1, KRTAP12-1, RP11-360O19.1, GADD45A, RP11-618I10.3, RP11-586D5.3, ENPP7P13, RP11-723C11.2, RARRES2P8,
CTD-2287O16.3, RP11-448N3.1, PRYP4, OPN1MW, SNRPGP7, YBX3, RP5-1193P9.4, AC009237.13, RP11-989E6.1, AC008746.10, RLN3, IGHV3-22, AC138472.4, RP11-638D14.1, ZNF970P, RP11-160C18.4, IGLV3-16, KIR2DS5, GS1-54N10.1, SLC9B1P1, RP11-357E16.1, RP11-447E20.1, AP000351.4, IGHV1-68, IGHV3-71,
RP11-432M8.15, CTB-83J4.3, RP11-684B2.5, RP3-378P9.1, RP11-247C2.1, RP11-12N13.2, RP11-413E6.2, RP5-901A4.5, RP11-226F19.1, RP5-998G20.1, IGLV3-17, NANOGP3, AF196972.10, IGKV3-7, AC007967.4, ZNF736P4Y, RP11-428G5.6, RP11-600G3.1, NAMPTP3, DEFB114, LARP1BP3, RP11-148O7.2, RP11-864G5.8, RP11-790I12.6, UBE2V1P12,
IGLC5, RP11-373D7.1, GU182357.6, USP9YP17, KRTAP9-11P, OR2A41P, RP13-77O11.11, USP9YP33, RP11-114H7.3, RPEP6, RP1-229K20.8, SLC25A1P2, MED15P4, RP11-183K14.1, DEFB107A, CT476828.1, CT476828.10, CT476828.12, CT476828.13, CT476828.14, CT476828.16, CT476828.17, CT476828.18, CT476828.19, CT476828.2,
CT476828.23, CT476828.24, CT476828.25, CT476828.3, CT476828.4, CT476828.6, CT476828.9, MTND4LP12, XGY1, RPL23A, RP11-468N14.4, TREML5P, LL22NC03-48A11.14, RP11-314A15.3, RP11-153F5.2, RP11-475F14.1, RP11-501H19.2, AC009892.5, CTD-2526L21.2, RP11-485B17.5, IGHJ2, AC126407.1, HSFY4P, COX6B1P7, RP11-413N13.1,
AC009237.4, H3P26, HPRT1P3, RPL35AP4, AC007967.2, RP11-136B18.1, RP11-31A23.1, IGHV4OR15-8, LL22NC03-84E4.11, KRTAP4-2, TSPY18P, TSPY19P, RP11-408E5.8, ELOCP35, RP1-43O17.2, AC004866.1, RP11-344N17.2, RP5-1021I20.7, IGHJ1, AL591704.9, AC053503.2, CTD-2331H12.9, DUX4L1, DUX4L2, DUX4L3,
DUX4L5, DUX4L6, RP11-429G17.2, RP1-20N18.4, IGLV3-22, RP11-275O4.4, CTD-3216D2.4, KRTAP9-10P, RP4-555N2.4, KIR2DS3, ELOCP12, ELOCP6, RP11-121C1.1, CH17-184J24.3, CH17-184J24.4, CH17-220P3.1, CH17-220P3.2, CH17-220P3.3, IGKV2D-36, RP11-564H18.1, ZNF736P2Y, RP4-655L22.5, AC009121.1, OR51A2, IGHJ1P,
AC005042.1, AC006499.9, AC008622.1, AC010518.2, AC011380.1, AC012363.1, AC016734.1, AC022210.1, AC026449.1, AC055866.1, AC063956.1, AC063956.2, AC069499.1, AC073130.2, AC098784.1, AC104581.1, AC105009.1, AL135842.1, AL138751.1, AL158839.1, AL162426.1, AL356135.1, AP001888.1, CH17-184J24.5, CR759815.1
